# ZNF878 (zinc finger protein 878)

Organism: Homo sapiens
Source: ChEA3 tissue library, adipose
Content: genes co-expressed with the factor in samples of this tissue

Co-expressed genes (300):
RP11-12A20.10, NLRP9, KRTAP5-10, AC009963.3, PCDHB6, FAM120A2P, MRGPRX2, PLD4, USP41P, ZNF860, DDX12P, RP11-673E1.3, RP11-746M1.8, RP11-585F1.8, ANKRD20A2P, RP5-859M6.1, GRIP1, OTOA, OTUD7A, PNMA3, SRSF12, CACNA1G, RP11-662B19.1, BEND3P1, GPRASP3,
RP11-124L9.6, RP11-478C1.8, AC097721.1, ZNF764, ZBED10P, NUDT19P5, SERF1B, CTD-2623N2.3, RP11-438E8.2, RP11-252I14.1, MAP1LC3P, SLC4A3, STX8P1, RPL35AP32, ZNF826P, RP11-882I15.1, TBC1D3P5, RP11-133N21.7, TPT1P8, RP5-1174J21.2, NRM, CDK20, ADAP1, TEAD4, FBXL8,
GS1-531I17.3, CCZ1B, SLC25A14, RP11-312A15.3, RP11-46I8.4, AMYP1, GTF2IP1, NPM1P10, FAR2P2, TAF13P2, DNAJC19P5, RP11-201O14.2, ING2, RP11-257I8.1, MEGF9, RP11-232D9.1, IL15, ZNF883, PPIL3, COX6CP3, RP11-31H5.1, CTD-3236F5.1, SLCO1B7, RP11-242D8.2, AQP7P2,
RP11-1305N21.3, RP11-295D4.7, ZNF354A, AC083899.3, RP11-383F6.1, AC008850.3, CTD-2372A4.1, RP11-184I16.3, RP4-657E11.10, CSTF3, RP1-7G5.5, RP11-161H23.8, MED28P4, CCSER1, NR1H5P, PPT2, B3GALNT1P1, RP11-91P24.1, TLR5, RP1-180M12.1, RP11-345J4.5, RP11-270B14.1, EEF1B2P7, KRT18P26, RP11-326C3.16,
RP1-102G20.4, TADA2A, TMTC4, AC008171.1, RP3-476K8.4, RP11-18B3.3, CCT4P2, PPP2R5E, RPL21P44, PPP3CC, RP11-317B17.3, DTX3, RP11-307P22.1, RP11-326A13.3, RBM48, RP11-1275J23.3, HUS1, UBE2V2P2, HEATR4, GEN1, RP11-268I9.1, RP11-248J23.5, CATSPER2P1, PHKG1, TRIM39,
POT1, RMC1, RGS20, RP11-452D12.1, RP11-397E7.4, RP11-641C17.2, MCU, RPLP0P6, SMN1, TYW1, RPL7P18, XYLB, RP11-972P1.8, AC004893.10, AGAP5, RAD17, UPK3BL1, POLR3B, TAF9B, TTC8, TSHB, RP11-807C20.2, CHCHD2P11, RP11-3K24.1, AC104634.3,
RP1-107N3.1, NUDT19, GCFC2, LRCOL1, LRRC42, RP11-43P8.2, POLR3G, SLC25A13, AGA, RP4-713B5.2, RFK, AL590763.5, RP11-111F5.2, SEC23IP, RPEP4, RP13-33H18.1, RP11-342L8.2, RPL39P36, ZNF732, ARL16, RP11-678L1.1, RRAGB, RPS7P2, ZNF10, NAF1,
RP11-213G2.5, HEY1, EDDM3DP, MICU2, WDR55, CTD-2206G10.2, RP3-412A9.12, RBM17P4, AL355480.3, RP11-111K18.1, ZNF417, ATG4D, RP11-84C10.1, RP11-145A3.4, NOMO3, NMRAL1, POGLUT2, LRRC37B, EED, UTP15, ACTBP1, TEX14, ZNF12, NAA30, RP4-612C19.1,
NDUFB1P2, GSTA4, RP11-731D1.3, DPY19L2, RPL36AP29, TP53BP2, TMEM101, ARL6IP6, RDX, AC108032.1, AC008746.5, ZNF692, RP11-757G14.3, SUMO2P15, CH17-5A7.1, AC017035.2, ARMC7, DBIL5P2, RPS15AP10, DONSON, MTCYBP27, S100G, RHBDF1, RP3-405J10.2, PNMA6B,
HAUS6, KLF17P1, COPS3, HMGB3P24, RPS20P33, AC011742.3, NANOGNBP2, RASD2, HMGN2P34, HNRNPA1L2, AC019206.1, UBE2N, AC007618.3, SDE2, YWHAZ, FIG4, RP11-317B7.2, RP1-138B7.4, RP11-810D13.1, RP11-546B8.3, CFAP210, CDC40, DENR, RNFT1, RP11-15B17.2,
RP11-480N24.4, SLC61A1, ZSCAN5DP, RPS3AP3, UBE2G1, HNRNPDLP4, YARS2, RP11-62E14.2, COX5BP7, MRPL57P3, KIF4CP, RPL7AP26, GSKIP, PRUNE1, RP11-693J15.3, RP11-350D17.3, MTCO2P8, CTD-2037K23.1, TMEM256P1, DLG4, CTC-260E6.9, YWHAQ, FAM120A, FAM133CP, RP11-616K22.1,
NUP160, RPS19P3, WRAP73, MED17, NBEAP3, FAM220A, MTND3P25, CTA-253N17.1, RP11-562I5.1, RPL9P2, AC011933.2, SLC4A9, GOT2, SLC71A1, TRAJ36, POLE3, CD36, RPS20P1, SHLD2, CRK, MTCO1P39, MYO6, TRAJ37, RP4-761I2.5, CBX3P3
